# PRX

Organism: Homo sapiens
Source: miEAA, miRTarBase mature

microRNAs (47):
hsa-miR-1236-3p, hsa-miR-132-3p, hsa-miR-1343-3p, hsa-miR-18a-3p, hsa-miR-1908-5p, hsa-miR-3074-5p, hsa-miR-3124-3p, hsa-miR-3127-5p, hsa-miR-3194-5p, hsa-miR-328-5p, hsa-miR-3918, hsa-miR-3960, hsa-miR-4467, hsa-miR-4508, hsa-miR-4691-5p, hsa-miR-4723-5p, hsa-miR-5090, hsa-miR-5193, hsa-miR-524-3p, hsa-miR-525-3p, hsa-miR-5698, hsa-miR-637, hsa-miR-663a, hsa-miR-6727-5p, hsa-miR-6742-3p,
hsa-miR-6749-3p, hsa-miR-6775-5p, hsa-miR-6783-3p, hsa-miR-6787-5p, hsa-miR-6792-3p, hsa-miR-6795-5p, hsa-miR-6825-5p, hsa-miR-6829-5p, hsa-miR-6870-5p, hsa-miR-6885-5p, hsa-miR-6887-5p, hsa-miR-6890-3p, hsa-miR-6894-3p, hsa-miR-6895-5p, hsa-miR-7106-5p, hsa-miR-7109-5p, hsa-miR-7111-5p, hsa-miR-7152-5p, hsa-miR-744-5p, hsa-miR-765, hsa-miR-8072, hsa-miR-939-3p
